# GO0019348 dolichol metabolic process

Organism: Mus musculus
Source: miEAA, miRWalk GO mature

microRNAs (1):
mmu-miR-24-3p
